# spinocerebellar ataxia 13

Organism: Homo sapiens
Source: Alliance of Genome Resources disease annotations
Evidence codes: IAGP association of genotype and phenotype

An autosomal dominant cerebellar ataxia that is characterized by developmental delay, ataxia, myoclinic jerks, dysarthria, dysphagia and seizure, and has material basis in mutation in the KCNC3 gene.

Associated genes (1):
- KCNC3 (potassium voltage-gated channel subfamily C member 3): implicated, IAGP

Identifier: DOID:0050963
Synonyms: autosomal dominant cerebellar ataxia with mental retardation; KCNC3-related condition; SCA13; spinocerebellar ataxia type 13
Parent terms: is a autosomal dominant cerebellar ataxia
